NLS-bearing protein import into nucleus
Canis lupus familiaris, Gene Ontology annotations

The directed movement of a protein bearing a nuclear localization signal (NLS) from the cytoplasm into the nucleus, across the nuclear envelope.

Identifier: GO:0006607
Synonyms: NLS-bearing substrate import into cell nucleus; NLS-bearing substrate import into nucleus; NLS-bearing substrate transport from cytoplasm to nucleus; NLS-bearing substrate-nucleus import
Parent terms: is a protein import into nucleus
Aspect: biological process
Evidence codes: IBA biological aspect of ancestor; IEA electronic annotation

Genes annotated directly (4):
- IPO5 (importin 5): involved in, IEA
- NUP35 (nucleoporin 35): involved in, IBA; IEA
- NUP54 (nucleoporin 54): involved in, IEA
- RANBP2 (RAN binding protein 2): involved in, IBA; IEA

Genes annotated directly: involved in, IBA (6):
- A0A8I3N554
- A0A8I3PQB1
- KPNA5 (karyopherin subunit alpha 5)
- KPNA6 (karyopherin subunit alpha 6)
- KPNA7 (karyopherin subunit alpha 7)
- LOC119866208 (importin subunit alpha-1-like)
